mitochondrial respiratory chain complex II assembly
Gallus gallus, Gene Ontology annotations

The aggregation, arrangement and bonding together of a set of components to form respiratory chain complex II, in the mitochondrial inner membrane.

Identifier: GO:0034553
Parent terms: is a mitochondrial respiratory chain complex assembly; is a respiratory chain complex II assembly
Aspect: biological process
Evidence codes: IBA biological aspect of ancestor; IEA electronic annotation

Genes annotated directly (2):
- A0A8V0XH79: involved in, IEA
- SDHAF4 (succinate dehydrogenase complex assembly factor 4): involved in, IBA; IEA
